Organism: Danio rerio
Source: Gene Ontology annotations
Aspect: cellular component
Evidence codes: IBA biological aspect of ancestor; ISS sequence or structural similarity

Genes annotated directly (1):
- meaf6 (MYST/Esa1-associated factor 6): part of, ISS

Genes annotated directly: part of, IBA (4):
brd1b, brpf3a, brpf3b, kat6b

GO term: MOZ/MORF histone acetyltransferase complex
A histone acetyltransferase complex that has histone H3 acetyltransferase and coactivator activities. Subunits of the human complex include MYST3/MOZ, MYST4/MORF, ING5, EAF6 and one of BRPF1, BRD1/BRPF2 and BRPF3.
Identifier: GO:0070776
Parent terms: is a H3 histone acetyltransferase complex
